Organism: Mus musculus
Source: Alliance of Genome Resources curated wild-type expression
Aspect: anatomical structure

Genes expressed here (12):
- Ptch1 (patched 1): (TS24, RT-PCR) PMID:20013655; (TS23, RT-PCR) PMID:20013655
- Myh11 (myosin, heavy polypeptide 11, smooth muscle): (TS24, RT-PCR) PMID:20013655; (TS23, RT-PCR) PMID:20013655
- Tgfb1 (transforming growth factor, beta 1): (TS24, RT-PCR) PMID:20013655; (TS23, RT-PCR) PMID:20013655
- Gli1 (GLI-Kruppel family member GLI1): (TS24, knock-in reporter) PMID:25968320; (TS23, RT-PCR) PMID:20013655; 2 more
- Bmp4 (bone morphogenetic protein 4): (TS23, RT-PCR) PMID:20013655; (TS24, RT-PCR) PMID:20013655
- Mir137 (microRNA 137): (TS23, RT-PCR) PMID:19470377
- Srf (serum response factor): (TS24, RT-PCR) PMID:20013655; (TS23, RT-PCR) PMID:20013655
- Acta2 (actin alpha 2, smooth muscle, aorta): (TS23, RT-PCR) PMID:20013655; (TS24, RT-PCR) PMID:20013655
- Mir503 (microRNA 503): (TS23, RT-PCR) PMID:19470377
- Mir674 (microRNA 674): (TS23, RT-PCR) PMID:19470377
- Mir709 (microRNA 709): (TS23, RT-PCR) PMID:19470377
- Mir202 (microRNA 202): (TS23, RT-PCR) PMID:19470377

Structure: outer lamina propria of bladder
The outer lamina propria of bladder (olpbl) (syn: muscularis mesenchyme of bladder) (TS:22-TS:28) is the outer mesenchymal layer or outer lamina propria layer of the bladder located adjacent to the detrusor muscle of bladder. Contains loosely organized connective tissue, many small blood vessels and nerves, and discontinuous  wisps of smooth muscle cells marked by smooth muscle alpha actin. At E14-E16 this layer is marked by Gli3 and Myocd (DeSouza et al 2013). Contains nerve of outer lamina propria of bladder (TS:22-TS:28).
Identifier: EMAPA:36076
Parent terms: part of lamina propria of bladder
